# trans-Golgi network membrane

Organism: Homo sapiens
Source: Harmonizome dataset GO Cellular Component Annotations 2023
Set type: cellular component
Association: gene-cellular component associations from curated gene annotations
Measurement: association by literature curation

The lipid bilayer surrounding any of the compartments that make up the trans-Golgi network. (Gene Ontology, GO_0032588)

Genes (101):
- SYS1 (SYS1 golgi trafficking protein)
- VTI1A (vesicle transport through interaction with t-SNAREs 1A)
- SCAMP4 (secretory carrier membrane protein 4)
- HLA-DRB1 (major histocompatibility complex, class II, DR beta 1)
- STX6 (syntaxin 6)
- NDST1 (N-deacetylase and N-sulfotransferase 1)
- SLC9A8 (solute carrier family 9 member A8)
- TMEM79 (transmembrane protein 79)
- RHOBTB3 (Rho related BTB domain containing 3)
- USP6NL (USP6 N-terminal like)
- AP1M2 (adaptor related protein complex 1 subunit mu 2)
- BOK (BCL2 family apoptosis regulator BOK)
- ST3GAL1 (ST3 beta-galactoside alpha-2,3-sialyltransferase 1)
- IGF2R (insulin like growth factor 2 receptor)
- COG6 (component of oligomeric golgi complex 6)
- ARFIP1 (ARF interacting protein 1)
- SCAMP2 (secretory carrier membrane protein 2)
- VPS54 (VPS54 subunit of GARP complex)
- RAB6A (RAB6A, member RAS oncogene family)
- HLA-DRA (major histocompatibility complex, class II, DR alpha)
- AP4E1 (adaptor related protein complex 4 subunit epsilon 1)
- HLA-DQB2 (major histocompatibility complex, class II, DQ beta 2)
- CABP7 (calcium binding protein 7)
- APP (amyloid beta precursor protein)
- HLA-DRB4 (major histocompatibility complex, class II, DR beta 4)
- CALN1 (calneuron 1)
- AP1M1 (adaptor related protein complex 1 subunit mu 1)
- ATP9A (ATPase phospholipid transporting 9A)
- PLD4 (phospholipase D family member 4)
- LLGL1 (LLGL scribble cell polarity complex component 1)
- HLA-DRB5 (major histocompatibility complex, class II, DR beta 5)
- RABEPK (Rab9 effector protein with kelch motifs)
- HLA-DQA1 (major histocompatibility complex, class II, DQ alpha 1)
- COG2 (component of oligomeric golgi complex 2)
- ATP2C2 (ATPase secretory pathway Ca2+ transporting 2)
- COG1 (component of oligomeric golgi complex 1)
- COG3 (component of oligomeric golgi complex 3)
- FUT9 (fucosyltransferase 9)
- MARCHF1 (membrane associated ring-CH-type finger 1)
- SCAMP1 (secretory carrier membrane protein 1)
- MMP24 (matrix metallopeptidase 24)
- COG5 (component of oligomeric golgi complex 5)
- AP4S1 (adaptor related protein complex 4 subunit sigma 1)
- LGR6 (leucine rich repeat containing G protein-coupled receptor 6)
- AP1G1 (adaptor related protein complex 1 subunit gamma 1)
- COG8 (component of oligomeric golgi complex 8)
- GOLPH3L (golgi phosphoprotein 3 like)
- RIC1 (RIC1 partner of RAB6A GEF complex)
- RAB9A (RAB9A, member RAS oncogene family)
- BAIAP3 (BAI1 associated protein 3)
- MYO1B (myosin IB)
- M6PR (mannose-6-phosphate receptor, cation dependent)
- STX16 (syntaxin 16)
- ATP7B (ATPase copper transporting beta)
- AFTPH (aftiphilin)
- CLVS1 (clavesin 1)
- SLC30A6 (solute carrier family 30 member 6)
- TEPSIN (TEPSIN adaptor related protein complex 4 accessory protein)
- CLBA1 (clathrin binding box of aftiphilin containing 1)
- SCAMP3 (secretory carrier membrane protein 3)
- LGR5 (leucine rich repeat containing G protein-coupled receptor 5)
- RAB43 (RAB43, member RAS oncogene family)
- COG7 (component of oligomeric golgi complex 7)
- CD74 (CD74 molecule)
- CLTC (clathrin heavy chain)
- RGP1 (RGP1 partner of RAB6A GEF complex)
- SCAMP5 (secretory carrier membrane protein 5)
- HLA-DPA1 (major histocompatibility complex, class II, DP alpha 1)
- VAMP4 (vesicle associated membrane protein 4)
- VPS51 (VPS51 subunit of GARP complex)
- ATP7A (ATPase copper transporting alpha)
- PICK1 (protein interacting with PRKCA 1)
- ARFIP2 (ARF interacting protein 2)
- VAMP3 (vesicle associated membrane protein 3)
- RAB8A (RAB8A, member RAS oncogene family)
- COG4 (component of oligomeric golgi complex 4)
- VPS52 (VPS52 subunit of GARP complex)
- CLTA (clathrin light chain A)
- RAB31 (RAB31, member RAS oncogene family)
- CLIP3 (CAP-Gly domain containing linker protein 3)
- GNAO1 (G protein subunit alpha o1)
- STX10 (syntaxin 10)
- CLVS2 (clavesin 2)
- AP1S2 (adaptor related protein complex 1 subunit sigma 2)
- NSG1 (neuronal vesicle trafficking associated 1)
- AP1B1 (adaptor related protein complex 1 subunit beta 1)
- ARL1 (ARF like GTPase 1)
- TMEM165 (transmembrane protein 165)
- HLA-DRB3 (major histocompatibility complex, class II, DR beta 3)
- ARFRP1 (ARF related protein 1)
- AP1S1 (adaptor related protein complex 1 subunit sigma 1)
- SLC24A5 (solute carrier family 24 member 5)
- AP4M1 (adaptor related protein complex 4 subunit mu 1)
- AP4B1 (adaptor related protein complex 4 subunit beta 1)
- KIF13A (kinesin family member 13A)
- AP1S3 (adaptor related protein complex 1 subunit sigma 3)
- VPS53 (VPS53 subunit of GARP complex)
- BPNT2 (3'(2'), 5'-bisphosphate nucleotidase 2)
- HLA-DQA2 (major histocompatibility complex, class II, DQ alpha 2)
- HTR7 (5-hydroxytryptamine receptor 7)
- NSG2 (neuronal vesicle trafficking associated 2)

Link: http://amigo.geneontology.org/amigo/term/GO:0032588
